Gene set: MP_ABNORMAL_DIGESTIVE_ORGAN_PLACEMENT
Species: Mus musculus
Database: MSigDB 2026.2.Mm, Mammalian Phenotype Ontology
Description: different location or arrangement of any of the alimentary tract organs
Exact source: MP:0003283

Members (56):
- 1700093K21Rik
- Actn4 (actinin alpha 4)
- Adcy9 (adenylate cyclase 9)
- B9d2 (B9 protein domain 2)
- Ccdc39 (coiled-coil domain containing 39)
- Cfap45 (cilia and flagella associated protein 45)
- Cfc1 (cryptic, EGF-CFC family member 1)
- Chtop (chromatin target of PRMT1)
- Cited2 (Cbp/p300-interacting transactivator, with Glu/Asp-rich carboxy-terminal domain, 2)
- Clmp (CXADR-like membrane protein)
- Col4a2 (collagen, type IV, alpha 2)
- Daw1 (dynein assembly factor with WDR repeat domains 1)
- Dnaaf11 (dynein axonemal assembly factor 11)
- Dnaaf2 (dynein, axonemal assembly factor 2)
- Dnaaf4 (dynein axonemal assembly factor 4)
- Dnah11 (dynein, axonemal, heavy chain 11)
- Dnah5 (dynein, axonemal, heavy chain 5)
- Dynll1 (dynein light chain LC8-type 1)
- Enkur (enkurin, TRPC channel interacting protein)
- Foxh1 (forkhead box H1)
- Foxj1 (forkhead box J1)
- Fut8 (fucosyltransferase 8)
- Gas8
- H13 (histocompatibility 13)
- Ift122 (intraflagellar transport 122)
- Ihh (Indian hedgehog)
- Invs (inversin)
- Lefty2 (left-right determination factor 2)
- Lrrc56 (leucine rich repeat containing 56)
- Mbd4 (methyl-CpG binding domain protein 4)
- Megf8 (multiple EGF-like-domains 8)
- Mks1 (MKS transition zone complex subunit 1)
- Mmp21 (matrix metallopeptidase 21)
- Morc2a (microrchidia 2A)
- Nat8f5 (N-acetyltransferase 8 (GCN5-related) family member 5)
- Nkx3-2 (NK3 homeobox 2)
- Nodal (nodal growth differentiation factor)
- Npat (nuclear protein in the AT region)
- Odad2 (outer dynein arm docking complex subunit 2)
- Pbx1 (pre B cell leukemia homeobox 1)
- Pdx1 (pancreatic and duodenal homeobox 1)
- Pierce1 (piercer of microtubule wall 1)
- Pitx2 (paired-like homeodomain transcription factor 2)
- Pkd1l1 (polycystic kidney disease 1 like 1)
- Pkd2 (polycystin 2, transient receptor potential cation channel)
- Psph (phosphoserine phosphatase)
- Rpgrip1l (Rpgrip1-like)
- Shh (sonic hedgehog signaling molecule)
- Tbc1d32 (TBC1 domain family, member 32)
- Tcf7l2 (transcription factor 7 like 2, T cell specific, HMG box)
- Tctn2 (tectonic family member 2)
- Tent5c (terminal nucleotidyltransferase 5C)
- Tmem67 (transmembrane protein 67)
- Xpnpep1 (X-prolyl aminopeptidase (aminopeptidase P) 1, soluble)
- Zic2 (zinc finger protein of the cerebellum 2)
- Zic3 (zinc finger protein of the cerebellum 3)
